Disease: Isolated gonadotropin deficiency
Species: Homo sapiens
Database: DisGeNET, all sources
UMLS: C0271577
Class: Disease or Syndrome

Score 0.1 to 0.3 (8):
- CSHL1 (chorionic somatomammotropin hormone like 1)
- NR5A1 (nuclear receptor subfamily 5 group A member 1)
- GHRH (growth hormone releasing hormone)
- GNRH1 (gonadotropin releasing hormone 1)
- GNRHR (gonadotropin releasing hormone receptor)
- KISS1 (KiSS-1 metastasis suppressor)
- TACR3 (tachykinin receptor 3)
- KISS1R (KISS1 receptor)
